Organism: Xenopus tropicalis
Source: Alliance of Genome Resources disease annotations
Evidence codes: IEA electronic annotation

Associated genes (1):
- adam10 (ADAM metallopeptidase domain 10): implicated via orthology, IEA based on ADAM10 (Hsa)

Disease: reticulate acropigmentation of Kitamura
A pigmentation disease characterized by lesions that initially arise as letiginous, hyperpigmented macules in a reticular pattern on the dorsal aspect of the hands and feet. Over time, lesions may spread proximally and may darken; palmoplantar pitting and dermatoglyphic disruption may also be present.
Identifier: DOID:0060258
Synonyms: Acropigmentatio Reticularis; Kitamura Reticulate Acropigmentation; RAK; RAPK; Reticulate Pigmentation of Kitamura; RPK
Parent terms: is a Dowling-Degos disease
